Set: PMC11216188-peerj-12-17616-s013.pdf-276-CAMTA2_CAMTA2
Species: Homo sapiens
Database: Harmonizome dataset Rummagene Transcription Factor Associations 2026
Study: PMC11216188
Set type: transcription factor
Association: gene-transcription factor associations from automated text-mining of biomedical literature
Measurement: association by text-mining

Genes (40):
KIF1C ZNF232 TMEM256 GABARAP RNASEK DERL2 GPS2 TMEM102 MIS12 SCIMP NUP88 ELP5 NLGN2 C1QBP EIF5A USP6 KCTD11 KIAA0753 ACADVL PHF23 MED31 ALOX12 ACAP1 RPAIN PIMREG
RABEP1 FGF11 ASGR1 CTDNEP1 C17orf100 DHX33 XAF1 INCA1 BACC1 TXNDC17 NLRP1 DVL2 NEURL4 ZNF594 DLG4
